Organism: Aspergillus nidulans FGSC A4
Source: Gene Ontology annotations
Aspect: biological process
Evidence codes: IEA electronic annotation

Genes annotated directly (1):
- ANIA_00042 (putative CorA family metal ion transporter): involved in, IEA

GO term: cobalt ion transport
The directed movement of cobalt (Co2+) ions into, out of or within a cell, or between cells, by means of some agent such as a transporter or pore.
Identifier: GO:0006824
Synonyms: cobalt transport
Parent terms: is a transition metal ion transport; is a monoatomic cation transmembrane transport
